microRNA set: GO0060571 morphogenesis of an epithelial fold
Species: Mus musculus
Database: miEAA, miRWalk GO mature

microRNAs (2):
- mmu-miR-30a-5p
- mmu-miR-503-5p
